Structure: int1VL
Species: Caenorhabditis elegans
Database: Alliance of Genome Resources curated wild-type expression
Description: Intestinal cell
Identifier: WBbt:0004360
Parent terms: is a intestinal cell

Genes expressed here (14):
- clec-4 (C-type LECtin): (adult Ce, in situ reporter) PMID:33793670; (L4 larva Ce, in situ reporter) PMID:33793670
- clec-42 (Deleted in malignant brain tumors 1 protein-like): (larva Ce, in situ reporter) PMID:33793670
- clec-43 (CUB domain-containing protein): (Nematoda Life Stage, in situ reporter) PMID:33793670
- cpr-1 (Gut-specific cysteine proteinase): (Nematoda Life Stage, in situ reporter) PMID:9761670
- elt-2 (Transcription factor elt-2): (Nematoda Life Stage, in situ reporter) PMID:9659934; (Nematoda Life Stage, immunohistochemistry) PMID:9659934
- F53H8.3 (Major facilitator superfamily (MFS) profile domain-containing protein): (Nematoda Life Stage, in situ reporter) PMID:11997343
- gly-14 (Alpha-1,3-mannosyl-glycoprotein 2-beta-N-acetylglucosaminyltransferase): (Nematoda Life Stage, in situ reporter) PMID:9867843
- K04F10.2 (Protein KATNIP homolog): (Nematoda Life Stage, in situ reporter) PMID:26714646
- mir-240 (ncRNA): (Nematoda Life Stage, in situ reporter) PMID:23141108
- mir-786 (ncRNA): (Nematoda Life Stage, in situ reporter) PMID:23141108
- nhr-178 (Nuclear Hormone Receptor family): (Nematoda Life Stage, in situ reporter) PMID:20461074
- nhr-79 (Nuclear hormone receptor family member nhr-79;Nuclear receptor domain-containing protein): (Nematoda Life Stage, in situ reporter) PMID:11997343
- rpl-5 (Large ribosomal subunit protein uL18): (Nematoda Life Stage, in situ reporter) PMID:11997343
- srh-2 (G protein-coupled receptor;Serpentine Receptor, class H): (Nematoda Life Stage, immunohistochemistry) PMID:7781887
